Organism: Homo sapiens
Source: Alliance of Genome Resources disease annotations
Evidence codes: IAGP association of genotype and phenotype; IEA electronic annotation

Associated genes (4):
- ADD2 (adducin 2): implicated via orthology, IEA based on Add2 (Mmu)
- ANK1 (ankyrin 1): implicated via orthology, IEA based on Ank1 (Mmu) | implicated, IAGP
- EPB42 (erythrocyte membrane protein band 4.2): implicated via orthology, IEA based on Epb42 (Mmu)
- SPTA1 (spectrin alpha, erythrocytic 1): implicated via orthology, IEA based on Spta1 (Mmu)

Disease: hereditary spherocytosis type 1
A hereditary spherocytosis that has material basis in an autosomal dominant mutation of the ANK1 gene on chromosome 8p11.21.
Identifier: DOID:0110916
Synonyms: ANK1-RELATED CONDITION; ANK1-RELATED DISORDERS; hereditary spherocytosis 1; HS1; SPH; SPH1
Parent terms: is a autosomal dominant disease; is a autosomal recessive disease; is a hereditary spherocytosis
